Organism: Mus musculus
Source: Enrichr library ChEA 2022
Set type: target genes near binding peaks of a transcription factor in ChIP experiments
Resource: https://maayanlab.cloud/chea3/

Genes (1571):
2510039O18Rik, Aadacl3, Aadacl4, Abca4, Abcd3, Abi1, Abl2, Acadm, Acap3, Acbd3, Acbd5, Acbd6, Acbd7, Acot11, Acot7, Acp6, Acsl5, Acta1, Actn2, Actrt2, Adam15, Adam30, Adamts4, Adamtsl4, Adar,
Add3, Ado, Adora3, Agbl4, Agl, Agmat, Agrn, Agt, Agtrap, Ahctf1, Ahcyl1, Ahdc1, Aida, Aim2, Ajap1, Ak2, Ak5, Akirin1, Aknad1, Akr1a1, AKR1C2, AKR1C3, Akr1e1, AKR7A3, Akr7a5,
AKR7L, Akt3, Aldh4a1, Aldh9a1, Alg14, Alg6, Alpl, Alx3, Amigo1, Ampd2, AMY1B, AMY1C, AMY2A, Angel2, Angptl1, Angptl3, Angptl7, Ankrd13c, ANKRD30A, Ankrd35, Ankrd45, Anp32e, Anxa8, Apbb1ip, Apcs,
Aph1a, Apobec4, Arf1, Arhgap19, Arhgap21, Arhgap29, Arhgef10l, Arhgef11, Arhgef16, Arhgef19, Arhgef2, Arid1a, Armc3, Arnt, Arpc5, Artn, Arv1, Asah2, ASAH2B, Asap3, Asb17, Ash1l, Aspm, Astn1, Atad3a,
ATAD3B, ATAD3C, Atf3, Atf6, Atg4c, Atp13a2, Atp1a1, Atp1a2, Atp1a4, Atp1b1, Atp2b4, Atp6v0b, Atp6v1g3, Atp8b2, Rad54l, AU040320, Avpr1b, B3galnt2, B3galt2, B3galt6, B4galt2, Bambi, Barhl2, Batf3, Bcan,
Bcar3, Bcas2, Bcl10, Bend5, Bend7, BEST4, Bglap, Bicc1, Blzf1, Bmp8a, Bmp8b, Bms1, Bnipl, Bola1, Brdt, Bsdc1, Bsnd, Btbd19, Btbd8, Btf3l4, Btg2, C1qa, C1qb, C1qc, C2cd4d,
C4bp, C8a, C8b, Ca14, Ca6, Cachd1, Hpca, Cacna1e, Cacna1s, Cacnb2, Cacybp, Cadm3, Calml3, CALML5, CALML6, Camk1d, Camk1g, Camk2n1, Camta1, Capn2, Capn8, Capn9, Capza1, Capzb, Casp9,
Casq2, Casz1, Catsper4, Cc2d1b, Ccdc17, Ccdc18, Ccdc24, Ccdc27, Ccdc28b, Ccdc3, Ccdc30, Ccdc7a, Ccnl2, Cd101, Cd160, Cd164l2, CD1C, Cd1d1, Cd1d2, CD1E, Cd2, Cd244a, Cd247, Cd34, Cd46,
Cd48, Cd52, Cd53, Cd55, CD58, Cd5l, Cd84, Cda, Cdc14a, Cdc20, Cdc42, Cdc42bpa, Cdc7, Cdca8, Cdcp2, CDK11A, Cdk11b, Cdk18, Cdkn2c, Cdnf, Cela2a, CELA2B, Cela3a, Cela3b, Celf3,
Celsr2, Cenpf, Cenpl, Cep170, Cep350, Cep55, Cept1, Cfh, Cfhr1, Cfhr2, Cfhr3, Cfhr4, CFHR5, Cgn, Chd5, Chi3l1, CHI3L2, Chia1, Chit1, Chrm3, Chrnb2, Chst3, Cited4, Clca1, Clca2,
CLCA4, Clcc1, Clcn6, Clcnka, Clcnkb, Cldn19, Clic4, Clk2, Clspn, Clstn1, Cmpk1, Cnksr1, Cnn3, Cnr2, Cntn2, Cog2, Col11a1, Col16a1, Col24a1, Col8a2, Col9a2, Commd3, Comtd1, Cort, Cpt2,
Cr1l, Crb1, Crct1, Creg1, Cripto, Crnn, Crocc, Crtac1, Cryz, Csde1, Csf1, Csf3r, Csgalnact2, Csmd2, Cstf2t, Ctbs, Scp2, Cth, Ctnnbip1, Ctrc, Ctse, Ctsk, Ctss, Cttnbp2nl, Cubn,
Cxcl12, Cyb5rl, CYP2C18, CYP2J2, CYP4A11, CYP4A22, Cyp4b1, Cyp4x1, CYP4Z1, Dab1, Dars2, Dbt, Dcaf6, Dcaf8, Dcdc2b, Dclre1b, Dclre1c, Ddah1, Ddi2, Ddost, Ddr2, Ddx20, Dedd, Degs1, Dennd1b,
Dennd2c, Dennd2d, Dennd4b, Depdc1a, Dffa, Dffb, Dhcr24, Dhdds, Dhrs3, Dhx9, Dio1, DIRAS3, Disp1, Dkk1, Dkk3, Dap3, Dlgap3, Dmap1, Crp, Dmbx1, Dmrta2, Dmrtb1, Dna2, Dnah14, Dnajb4, Dnajc1,
Dnajc11, Dnajc16, Dnajc6, Dnajc8, Dnali1, Dnase2b, Dnm3, Dnttip2, Dock7, Dph2, Dph5, Dpm3, Dpt, Dpyd, Dr1, Dram2, Dstyk, Dtl, Dusp10, Dusp23, Dvl1, Dyrk3, E2f2, Ebna1bp2, Ece1,
Echdc2, Echdc3, Ecm1, Edem3, Edn2, Eeig2, Efcab7, Efhd2, Efna1, Efna3, Egln1, Eif2b3, Eif2d, Eif3i, Eif4g3, Elavl4, Elk4, Enah, Enkur, Eno1, Ensa, Epb41, Nbl1, Epc1, Epha10,
Epha2, Epha8, Ephb2, Ephx4, Eps15, Eps8l3, Eri3, Errfi1, Espn, Esrrg, Etnk2, Etv3, Etv3l, Evi5, Exo1, Exoc8, Exosc10, Extl1, Extl2, Eya3, F11r, F13b, F3, F5, Faah,
Fabp3, Faf1, Fam107b, Fam131c, Fam151a, Fam163a, Fam167b, Fam171a1, Fam177b, FAM183A, Fam20b, Fam43b, Fam72a, FAM72B, FAM72D, Fam76a, Fam78b, Fam89a, Fasl, Fblim1, Fbxo2, Fbxo28, Fbxo42, Fbxo44, Fbxo6,
Fcer1a, FCGR1A, Fcgr2b, FCGR2C, Fcgr4, FCN3, Fcrl2, FCRL4, Fcrl5, Fcrl1, Fcrla, Fcrlb, Flg, Fggy, Fgr, fh, Fhad1, Fhl3, Flg2, Flrt1, Flvcr1, Fmo1, Fmo2, Fmo3, Fmo4, Fmod,
Fnbp1l, Fndc5, Fndc7, Foxd2, Foxd3, Foxe3, Foxj3, Frmpd2, Frrs1, Fubp1, Fuca1, Gabpb2, Gabrd, Gad2, Gadd45a, Gale, Gata3, Gatad2b, Gbp2, Gbp2b, Gbp3, Gbp4, Gbp5, Gbp6, Gbp7,
Gclm, Gdap2, Rgs16, Gfi1, Gipc2, Gja4, Gja8, Gjb3, Gjb4, Gjb5, Gjd2, Glis1, Glmn, Glul, Gm13377, Gm16385, Gm20552, Gmeb1, Gnai3, Gnb1, Gng12, Gng5, Gnl2, Golph3l, Gon4l,
Gorab, Gpa33, Gpatch2, Gpatch3, Gpbp1l1, Gphr, Gpn2, Gpr153, Gpr157, Gpr161, Gpr25, Gpr26, Gpr3, Gpr37l1, Gpr52, Gpr88, GPR89B, Gpx7, Grem2, Grhl3, Grik3, Grk5, Gstm1, Gstm3, Gstm5,
Gtf2b, Gtpbp4, Guca2a, Guca2b, H6pd, Hao2, Hax1, Hcrtr1, Hdac1, Hectd3, Hes2, Hes3, HES4, Hes5, Heyl, Hfm1, Hhat, Hhipl2, Hipk1, Hivep3, Hlx, Hmcn1, Hmgb4, Hmgcs2, Hmgn2,
Hnrnpr, Hnrnpu, Hook1, Hormad1, Hp1bp3, Hpcal4, Hpdl, Hrnr, Hs2st1, Hsd11b1, Hsd17b7, Hsd3b1, Hsd3b2, Hspb7, Hspg2, Htr1d, Htr6, Hyi, Icmt, Ier5, Iffo2, Ifi204, Ifi209, Ifi211, Ifi44,
Ifi44l, IFI6, Ift25, Igfn1, Igsf21, Igsf3, Ikbke, Il12rb2, Il15ra, Il19, Il20, Il22ra1, Il23r, Il2ra, Il6ra, Ildr2, Inpp5b, Insl5, Ints3, Ipmk, Ipo13, Ipo9, Ipp, Iqcc, Iqgap3,
Irf2bp2, Isg15, Itga10, Itga8, Itgb3bp, Itih5, Itln1, ITLN2, Itpkb, Ivl, Ivns1abp, Jak1, Jmjd1c, Jmjd4, Jun, Kank4, Kcna10, Kcna2, Kcna3, Kcnab2, Kcnc4, Kcnd3, Kcnh1, Kcnj10, Kcnk2,
Kcnn3, Kcnq4, Kcnt2, Kctd3, Kdm1a, Kdm4a, Kdm5b, Khdrbs1, KIAA0040, KIAA1522, KIAA1614, Kif14, Kif17, Kif1b, Kif21b, Kif2c, Kif5b, Kifap3, Klf17, Klf6, Klhdc7a, Klhdc8a, Klhl12, Klhl17, Klhl20,
Klhl21, Kmo, Kncn, Kpna6, Kprp, Krtcap2, Kti12, L1td1, Lad1, Lamb3, Lamc1, Lamc2, Laptm5, Larp4b, Lbr, LCE1A, Lce1b, Lce1e, Lce1m, LCE2D, Lce3a, Lce3c, Lce3d, Lce3e, Lce6a,
Lck, Lcor, Ldb3, Ldlrad1, Ldlrad2, Ldlrap1, Lelp1, Lemd1, Lenep, Leprot, Lgals8, Lgr6, Lhx4, Lhx8, Lhx9, Lin28a, Lingo4, Lix1l, Lmna, Lmo4, Lmod1, Lmx1a, Lpar3, Lpgat1, Lrig2,
Lrp8, Lrrc20, Lrrc39, Lrrc40, Lrrc41, Lrrc42, Lrrc47, Lrrc52, Lrrc7, Lrrc8b, Lrrc8c, Lrrc8d, Lrriq3, Lrrn2, Lrrtm3, Lsm10, Luzp1, Ly9, Lypla2, Lyplal1, Lyzl1, LYZL2, Lzic, Macf1, Mad2l2,
Mael, Magi3, Magoh, Man1a2, Man1c1, Maneal, MAP1LC3C, Map3k6, Map3k8, Map7d1, Mapkapk2, Marcksl1, Mark1, Masp2, Mast2, Mastl, Matn1, Mbl2, Mcl1, Mcm10, Mcoln2, Mcoln3, Mdm4, Me3, Meaf6,
Mecr, Med18, Med8, Mef2d, Megf6, Mettl13, Mex3a, Mfap2, Mfn2, Mfsd2a, Mgst3, Mia3, Mib2, Mier1, Miip, Mixl1, Mknk1, Mkx, Mllt10, Mmachc, Mmel1, MMP23B, Morn1, Mov10, Mpl,
Mpp7, Mpzl1, Mrpl20, Mrpl37, Mrpl9, Mrps15, Mrps21, Mrto4, Mms19, Msh4, Msrb2, Msto1, Psap, Mtf1, Mtf2, Mthfr, Mtmr11, Mtor, Mtpap, Mtr, Mtx1, Muc1, Mul1, Mutyh, Mxra8,
Mybph, Mybphl, Mycbp, Myoc, Myog, Myom3, Mypn, Mysm1, Nadk, Nasp, Nav1, NBPF1, NBPF10, NBPF14, NBPF15, NBPF3, NBPF6, Ncdn, Ncf2, Ndufs2, Ndufs5, Nebl, Necap2, Negr1, Nek2,
Nek7, Nes, Nexn, Nfasc, Nfia, Nfyc, Nhlh2, Nhlrc2, Nipal3, Nkain1, Nme7, Nmnat1, Nmnat2, Noc2l, Noc3l, Nol9, Nphp4, Nphs2, Npl, Nppa, Nppb, Npr1, Nr0b2, Nr5a2, Nras,
Nrp1, Nsl1, Nsun4, Nt5c1a, Ntng1, Nuak2, Nucks1, Nudc, Nudt17, Nudt5, Nuf2, Nup210l, Nvl, Oaz3, Obscn, Odf2l, Olah, Olfm3, Olfml2b, Olfml3, Oma1, Opalin, Oprd1, Optc, Optn,
OR10J1, Or10j5, Or10k2, OR10R2, OR10T2, Or10x1, Or10z1, Id3, OR4D9, OR4F3, OR4F5, OR5T2, Or6k3, Or6k6, Or6n2, Or6p1, Or6y1, Osbpl9, Oscp1, Otud1, Otud3, Otud7b, Ovgp1, Oxct2a, Pabpc4,
Padi1, Padi2, Padi3, Padi4, Padi6, Pafah2, Palmd, Pank4, Pappa2, Papss2, Paqr6, Paqr7, Pard3, Park7, Parp1, Pars2, Pax2, Pax7, Pbld1, Pbx1, Pcp4l1, Pcsk9, Pdc, Pde4b, Pde4dip,
Pdhx, Pdik1l, Pdpn, Pdss1, Pdzk1, Pdzk1ip1, Pea15a, Pear1, Pef1, Per3, Pex10, Pex14, Pex19, Pgbd5, Pgd, Pglyrp3, Pglyrp4, Pgm1, Phactr4, Phc2, Phf13, Phgdh, Phlda3, Phtf1, Phyhipl,
Pi4kb, Pias3, Pigc, Pigk, Pigm, Pigv, Pik3c2b, Pik3cd, Pik3r3, Pink1, Pip5k1a, Pitrm1, Pklr, Pkn2, Pkp1, Pla2g2a, Pla2g2c, Pla2g2d, Pla2g2e, Pla2g2f, Pla2g4a, Pla2g5, Plch2, Pld5, Plekha1,
Plekhg5, Plekhm2, Plekhn1, Plekho1, Plk3, Plod1, Plxna2, Pm20d1, Pmf1, Pmvk, Pnrc2, Podn, Pogk, Pogz, Rpa2, Rbp7, Polr3a, Polr3c, Polr3gl, Pomgnt1, Pou2f1, Pou3f1, Ppcs, Ppfia4, PPIAL4A,
PPIAL4C, PPIAL4D, PPIAL4E, PPIAL4G, Ppie, Ppih, Ppp1r12b, Ppp1r15b, Ppp1r3c, Ppp1r8, Ppp2r5a, Ppt1, PRAMEF1, PRAMEF10, PRAMEF11, PRAMEF14, PRAMEF15, PRAMEF19, PRAMEF5, Pramel13, Pramel14, Pramel15, Prcc, Prdm16, Prdm2,
Prdx1, Prdx6, Prelp, Prf1, Prg4, Prkaa2, Prkacb, Prkcq, Prkcz, Prkg1, Prmt6, Prok1, Prox1, Prpf3, Prpf38a, Prrx1, Prss38, Cap1, Psen2, Psma5, Psmb2, Psmb4, Psmd4, Psrc1, Ptafr,
Ptbp2, Ptch2, Pter, Ptf1a, Ptger3, Ptgfr, Ptgfrn, Ptgs2, Ptp4a2, Ptpn14, Ptpn22, Ptprc, Ptprf, Ptpru, Pum1, Pusl1, Qsox1, Rab18, Rab3b, Rab42, Rab4a, Rabgap1l, Rabggtb, Rabif, Ralgps2,
Rap1a, Rap1gap, Rasal2, Rasgef1a, Rassf5, Raver2, Rbbp4, Rbbp5, Rbm15, Rbm34, Rbm8a, Rbmxl1, Rc3h1, Rcan3, Rcc1, Rcc2, Rcor3, Rcsd1, Rd3, Reg4, REN, Rer1, Rere, Ret, Rfx5,
Rgs1, Rgs13, Rgs18, Rgs2, Rgs21, Rgs4, Rgs5, Rgs7, Rgs8, Rgsl1, Rhbdl2, Rhbg, RHCE, Rhd, Rhou, Rimkla, Rims3, Rit1, Rlf, Rnasel, Rnf11, Rnf115, Rnf186, Rnf187, Rnf19b,
Rnf2, Rnf207, Rnf220, Rnls, Ror1, Rorc, Rpap2, Rpe65, Rpf1, Rpl11, Rpl22, Rpl5, Rprd2, Rps27, Rps6ka1, Rps6kc1, Rps8, Rptn, Rragc, Rrp12, Rrp15, Rsbn1, Rspo1, Rsu1, Rtkn2,
Rufy2, Runx3, Rwdd3, Rxfp4, Rxrg, S100a10, S100a11, S100A12, S100a14, S100a16, S100a2, S100a6, S100A7, S100a7a, S100a8, S100a9, S100pbp, S1pr1, Samd11, Samd13, Sar1a, Sass6, Sccpdh, Scmh1, Scyl3,
Sdc3, Sdccag8, Sdf4, Sdhb, Sdhc, Sec16b, Sec22b, Sec31b, Sec61a2, Sele, Selenbp1, Selp, Sema4a, Sema6c, Sephs1, Serbp1, Serinc2, Serpinc1, Sertad4, Sesn2, Setdb1, Sf3a3, Sf3b4, Sfmbt2, Sfn,
Sfpq, Sgip1, Sgms1, Sh2d1b1, Sh2d2a, Sh2d5, Sh3bgrl3, Sh3glb1, She, Shisa4, Sike1, Sipa1l2, Sirt1, Ski, Slamf1, Slamf6, Slamf7, Slamf9, Slc16a1, Slc16a4, Slc19a2, Slc1a7, Slc22a15, Slc25a24, Slc25a33,
Slc25a34, Slc25a44, Slc26a9, Slc27a3, Slc29a3, Slc2a1, Slc2a5, Slc2a7, Slc30a1, Slc30a10, Slc30a2, Slc30a7, Slc35a3, Slc35d1, Slc35f3, Slc44a3, Slc44a5, Slc45a1, Slc45a3, Slc5a9, Slc6a17, Slc6a9, Slc9a1, Slfnl1, Smap2,
Smcp, Smg5, Smg7, Smpdl3b, Smyd2, Smyd3, Snapin, Snip1, Snrnp40, Snrpe, Snx27, Snx7, Soat1, Sorbs1, Sort1, Spag17, Spata1, Spata17, Spata21, Spata6, Spen, Spocd1, Sprr1a, Sprr1b, Sprr2b,
Sprr2d, Sprr2f, Sprr2g, Sprr3, Sprr4, Spsb1, Spta1, Srgap2, Srm, Srp9, Srrm1, Ssbp3, Ssr2, Ssu72, Ssx2ip, St3gal3, St6galnac3, St6galnac5, St7l, St8sia6, Stil, Stk40, Stmn1, Stox1, Stx12,
Stx6, Stxbp3, Susd4, Suv39h2, Svil, Sycp1, Syde2, Syf2, Sync, Sypl2, Syt11, Syt14, Syt2, Syt6, Sytl1, Tacr2, Tacstd2, Tada1, Taf12, Taf13, Taf3, Taf5l, Tal1, Tarbp1, Tardbp,
Tars2, Tas1r1, Tas1r2, Tas1r3, Tatdn3, Tbx15, Tbx19, Tcea3, Tchh, Tchhl1, TDRD10, Tdrd5, Tdrkh, Teddm1a, Tekt2, Tesk2, Tfap2e, Tgfb2, Tgfbr3, Thap3, Them4, Them5, Thrap3, Tial1, Tie1,
Tinagl1, Tiprl, Tm2d1, Tmcc2, Tmco1, Tmco2, Tmco4, Tmed5, Tmem125, Tmem200b, Tmem201, Tmem222, Tmem278, Tmem39b, Tmem50a, Tmem51, Tmem52, Tmem53, Tmem54, Tmem59, Tmem61, Tmem63a, Tmem69, Tmem79, Tmem82,
Tmem9, Tnfaip8l2, Tnfrsf14, Tnfrsf18, Tnfrsf1b, Tnfrsf25, Tnfrsf4, Tnfrsf8, Tnfrsf9, Tnfsf18, Tnfsf4, Tnn, Tnni3k, Tnnt2, Tnr, Toe1, Tor1aip1, Tor1aip2, Tor3a, TP53BP2, Tpm3, Tpr, Tprg1l, Traf3ip3, Traf5,
Trappc3, Trdmt1, Trim11, Trim33, Trim45, Trim62, Trim63, Trim67, Trit1, Trnau1ap, Trnp1, Trp73, Tsen15, Tshb, Tspan1, Tspan14, Tspan2, Tssk3, Ttc13, Ttc22, Ttc39a, Ttc4, Ttf2, Ttll10, Ttll7,
Txlna, Txndc12, Txnip, Tyw3, Uap1, Ube2j2, Ube2q1, Ube2t, Ube2u, Ube4b, Ubiad1, Ubl4b, Ubqln4, Ubr4, Ubtd1, Ubxn10, Ubxn11, Uchl5, Uck2, Ucma, Uhmk1, Uqcrh, UQCRHL, Urb2, Urod,
Ush2a, Usp1, Usp24, Usp33, Usp48, Usp6nl, Uts2, Vamp3, Vamp4, Vangl1, Vangl2, Vav3, Vax1, Vcam1, Vhl-ps1, Vps13d, Vps45, Vtcn1, Vwa5b1, Wac, Wars2, Wasf2, Wdfy4, Wdr26, Wdr3,
Wdr37, Wdr47, Wdr77, Wdtc1, Wls, Wnt2b, Wnt3a, Wnt4, Wnt9a, Xcl1, XCL2, Xkr8, Xpr1, Ybx1, Yipf1, Yrdc, Ythdf2, YY1AP1, Zbed6, Zbtb17, Zbtb37, Zbtb40, Zbtb41, Zbtb48, Zbtb7b,
Zbtb8a, Zbtb8b, Zbtb8os, Zc3h12a, Zc3h12c, Zcchc17, Zdhhc18, Zdhhc6, Zfp281, Zfp326, Zfp365, Zfp46, Zfp593, Zfp637, Zfp683, Zfp687, Zfp691, Zfp697, Zfyve9, Zmiz1, Zmpste24, Zmym1, Zmym4, Zmym6, Zmynd11,
Zmynd12, ZNF33A, ZNF33B, ZNF362, ZNF438, ZNF487, ZNF644, ZNF648, ZNF678, ZNF684, ZNF695, Znhit6, Zp4-ps, Zranb2, Zscan20, Zswim5, Zyg11a, Zyg11b, Zzz3

Gene set: GATA6 21074721 ChIP-Seq CACO-2 Mouse
Study: PMID:21074721
